Organism: Homo sapiens
Source: ChEA3 tissue library, skin
Content: genes co-expressed with the factor in samples of this tissue

Co-expressed genes (300):
MTND5P28, MED28P4, RPL19P18, PYHIN5P, RXFP1, PGAM1P9, SOCS5P4, ACTG1P18, USP3, ZNF347, IRAK4, RSPO2, RPL7AP12, RPL36P18, ZNF846, SH3GL1P2, MTND2P38, AC007256.5, FABP2, KATNBL1, PRORY, RP11-307A17.2, CDK4P1, TRMT10B, MAS1,
NDUFB9P1, FAM180B, CTD-2554C21.2, GRM7, AMZ2P2, CFAP107, SYT17, ADRB3, ST8SIA5, CDKL5, ZNF516, CCDC90B, IYD, AKIRIN1P2, SLC14A2, CAMK1D, ZNF844, ANKLE1, RP11-373E16.1, DUTP6, OR7E94P, OR8F1P, RP11-452D2.2, STRC, ACSM2B,
RPS7P12, RPL37P3, EPB41L4A, RP11-452K12.6, AKR1B15, SSBP2, YBX1P8, HNRNPH1P2, SLC6A20, TMEM68, SEC14L5, THAP6, ACSM2A, NIBAN3, SSX7, KRT42P, GOLGA8R, OLA1P3, GDPD1, LAT2, SUPV3L1, CTD-3236F5.1, RP4-728D4.3, TAC4, SAT1,
NLRP11, AP000349.1, AP000349.2, RP11-382D8.5, RPH3A, RPS20P22, C5AR2, RP11-986E7.2, CTCFL, RP11-12A20.7, C4orf17, MBD5, CLEC4E, POU6F2, RDH16, C12orf60, CNBD1, OPRD1, RP11-288G3.4, SRGNP1, ZNF83, F2RL3, CBFA2T2, HLA-L, RP11-216M21.1,
HERC2P3, ALPK1, RP1-76C18.1, RNF125, GTF2IRD1, EYS, OR13I1P, AC007679.1, CTD-2285G11.1, RP11-629F19.1, SAG, IGHVIV-44-1, CEP57, AL138479.3, KCNK10, NBEAP1, RILPL2, ZKSCAN3, TLR9, RP11-665E10.1, KIR3DX1, RNF6P1, HSPD1P8, CHRM5, CEACAM8,
RPS6KA5, FBXL20, OR2L9P, LRRC74BNL, OPALIN, C12orf76, ZNF621, OPHN1, ZNF506, OR8K2P, MTND4P2, MINDY4, TMC7, HEATR9, Z95704.3, GABRB2, NOL8P1, MMP26, HSPA8P20, RP11-14I2.2, CFAP92, ITIH1, NCMAP, SLC60A2, RP11-310K10.1,
PHF14, SCAF11, RP11-368M16.6, NXPE2P1, IRF5P1, CTD-2557P19.4, CRIPTOP5, CTC-422A18.1, RP11-12A20.8, ACTR3BP2, NDUFA3P6, TRPC7, OR5J1P, RP11-504E21.1, RP11-1236K1.8, MTCYBP24, OR10D5P, SAGE4P, RP11-960H2.1, ANHX, MEP1AP4, RP5-1025A1.2, PABPC1P8, RPS2P39, RP11-632K21.6,
CAPNS1P1, DUX4L52, FAM117B, RP11-670N15.2, MTCO1P30, C4BPB, MOXD2P, OR8D4, USP17L11, ATP5F1AP4, GABRA1, RP11-294C11.7, AF146191.8, OR8I1P, HNRNPA3P5, MTATP6P17, VENTXP7, RPS12P10, RP11-688D15.2, CHRNB4, AC005626.3, CDC20B, RP11-548K12.5, FOXI2, LINGO4,
RP11-386M24.5, LINC02898, HBBP1, AP005242.1, OR2T7, OR2M5, RP11-432M8.5, RP11-147B8.4, MTCO2P32, WFDC9, CKAP2P1, MTND2P8, RP11-88L20.1, OR5G1P, PHF20L1, RP11-81A1.8, TNP2, CLUHP1, CICP8, RBMY2XP, RP11-232A1.2, FAM27D1, RP11-775E10.1, OR4A13P, FKBP4P8,
AC016696.1, OR13A1, UBQLN1P1, COX6B1P2, RP11-627K11.5, RP5-1014O16.9, CTA-369K23.1, RP11-747H12.1, TSPY1, RP5-1014O16.1, PROP1, IGHD3-16, RP4-630C24.1, IGKV2-23, CTD-2358C21.2, TAS2R4, OR2A12, IGHV1OR16-1, PGBD4P1, TSPY13P, MTCO1P52, TBATA, RP11-131M6.3, MCF2L2, REG1A,
RP11-393N21.1, RP11-399L7.3, PNISR, ARAFP1, TRPC6P1, MRPS16P2, RPS29P26, CTC-369M3.1, SIGLECL1, RASL10A, AP000889.1, SPAG11A, AC079325.6, KLF2P3, OPN1LW, RP11-274J2.1, MTCYBP11, AXDND1, RP11-8L8.1, RP11-368J21.4, RP11-529A4.12, RP11-419N10.5, RP1-202I21.3, C7orf33, ENPP7P9,
RP11-203I2.2, RASSF6, REG3A, MARK2P14, FAM197Y3, OPN5, RPL6P5, ZNF847P, SIX6, IMMP1LP3, MRO, LL22NC03-23C6.15, RP11-203M5.6, ABHD17AP8, TSPY11P, RP11-756P10.1, SIGLEC28P, OR5B2, OR5T2, WASF1P1, RP11-134E15.1, SLC15A5, IL31, RP11-429O2.1, RP1-13D10.2

Transcription factor: ZNF558 (zinc finger protein 558)
